# negative regulation of protein-containing complex disassembly

Organism: Rattus norvegicus
Source: Gene Ontology annotations
Aspect: biological process
Evidence codes: IEA electronic annotation; ISO sequence orthology

Any process that stops, prevents, or reduces the frequency, rate or extent of protein complex disassembly, the disaggregation of a protein complex into its constituent components.

Genes annotated directly (2):
- Hdac6 (histone deacetylase 6): involved in, ISO
- Irak3 (interleukin-1 receptor-associated kinase 3): involved in, IEA; ISO

Further genes annotated to more specific terms (77):
4933400A11Rik, Add1, Add2, Add3, Apc, Arhgef2, Atxn7, Avil, Bbof1, Bmerb1, Camsap1, Camsap2, Capg, Capza1, Capza2, Capza3, Capzb, Ccdc88c, Cfl1, Cib1, Ckap2, Ckap2l, Clasp1, Clasp2, Clec16a,
Clip2, Diaph3, Eml4, Eps8, Fgf13, Flii, Gas2l1, Gas2l2, Gsn, Hdgfl3, Katnb1, Lima1, Lmod1, Lmod2, Lmod3, Map1a, Map1b, Map6d1, Mid1, Mid1ip1, Nav3, Per2, Phf23, Pik3ca, Plekhh2,
Rdx, Rubcn, Scaf4, Scaf8, Scin, Shroom2, Specc1l, Spef1, Stmn2, Svil, Swap70, Taok1, Tmem39a, Tmod1, Tmod2, Tmod3, Tmod4, Tpm1, Tpx2, Trim54, Ttbk2, Twf1, Twf2, Ubqln4, Vil1,
Vill, Wdr47

Identifier: GO:0043242
Synonyms: down regulation of protein complex disassembly; down-regulation of protein complex disassembly; downregulation of protein complex disassembly
Parent terms: is a regulation of protein-containing complex disassembly; is a negative regulation of cellular component organization
Regulates: negatively regulates protein-containing complex disassembly
Child terms with annotated genes: negative regulation of termination of DNA-templated transcription (3); negative regulation of autophagosome maturation (5); negative regulation of protein depolymerization (70)
